Organism: Homo sapiens
Source: Enrichr library PFOCR Pathways 2023
Set type: genes read from a pathway figure of a published paper
Resource: https://pfocr.wikipathways.org/

Genes (80):
- RPL18 (ribosomal protein L18)
- H1-0 (H1.0 linker histone)
- PTBP1 (polypyrimidine tract binding protein 1)
- NFE2L2 (NFE2 like bZIP transcription factor 2)
- TPD52 (tumor protein D52)
- HADHB (hydroxyacyl-CoA dehydrogenase trifunctional multienzyme complex subunit beta)
- OAT (ornithine aminotransferase)
- FN1 (fibronectin 1)
- FGG (fibrinogen gamma chain)
- SERPINA3N
- TPM4 (tropomyosin 4)
- SEMA4A (semaphorin 4A)
- STAT3 (signal transducer and activator of transcription 3)
- FLNA (filamin A)
- TCEAL6 (transcription elongation factor A like 6)
- SEC61A1 (SEC61 translocon subunit alpha 1)
- DNAJB6 (DnaJ heat shock protein family (Hsp40) member B6)
- SERPINA1 (serpin family A member 1)
- PPARG (peroxisome proliferator activated receptor gamma)
- RBP1 (retinol binding protein 1)
- SEPTIN2 (septin 2)
- SERPINA3M
- SLC7A11 (solute carrier family 7 member 11)
- HSPH1 (heat shock protein family H (Hsp110) member 1)
- DAB2 (DAB adaptor protein 2)
- S100A9 (S100 calcium binding protein A9)
- CTSB (cathepsin B)
- HMOX1 (heme oxygenase 1)
- APOE (apolipoprotein E)
- BAD (BCL2 associated agonist of cell death)
- PRDM1 (PR/SET domain 1)
- SERPINA3K
- FABP3 (fatty acid binding protein 3)
- ITGAM (integrin subunit alpha M)
- EPHX1 (epoxide hydrolase 1)
- SCG5 (secretogranin V)
- UBE2L3 (ubiquitin conjugating enzyme E2 L3)
- ADSS2 (adenylosuccinate synthase 2)
- PSAT1 (phosphoserine aminotransferase 1)
- CP (ceruloplasmin)
- NARS1 (asparaginyl-tRNA synthetase 1)
- ISG15 (ISG15 ubiquitin like modifier)
- ASPH (aspartate beta-hydroxylase)
- CTSD (cathepsin D)
- SERPINA1C
- SERPINB1 (serpin family B member 1)
- SERPINB1A
- PPIB (peptidylprolyl isomerase B)
- GPX1 (glutathione peroxidase 1)
- ITGB2 (integrin subunit beta 2)
- SERPINA1B
- FGB (fibrinogen beta chain)
- BSG (basigin (Ok blood group))
- DYRK1A (dual specificity tyrosine phosphorylation regulated kinase 1A)
- CALR (calreticulin)
- G6PD (glucose-6-phosphate dehydrogenase)
- TCEAL3 (transcription elongation factor A like 3)
- G6PDX
- SERPINA3C
- CLTA (clathrin light chain A)
- GSTO1 (glutathione S-transferase omega 1)
- UBN1 (ubinuclein 1)
- PRDX6 (peroxiredoxin 6)
- SERPINA1D
- SERPINA1E
- HEXB (hexosaminidase subunit beta)
- SERPINA1A
- PGD (phosphogluconate dehydrogenase)
- ANXA1 (annexin A1)
- PSMB8 (proteasome 20S subunit beta 8)
- CBX3 (chromobox 3)
- ALDOC (aldolase, fructose-bisphosphate C)
- SERPINA3 (serpin family A member 3)
- GFAP (glial fibrillary acidic protein)
- ARHGEF3 (Rho guanine nucleotide exchange factor 3)
- PRDX1 (peroxiredoxin 1)
- ALDH9A1 (aldehyde dehydrogenase 9 family member A1)
- CLIC1 (CLIC family member 1)
- SOD1 (superoxide dismutase 1)
- AHSG (alpha 2-HS glycoprotein)

Set: PMC8010076 F2
Study: PMC8010076
